Gene list: IBUDILAST
Species: Homo sapiens
Database: Harmonizome dataset DGIdb Drug Targets 2026
Link: https://dgidb.org/results?searchType=drug&searchTerms=IBUDILAST
Set type: drug
Association: protein-drug associations by data aggregation and curation
Measurement: association by data aggregation

Genes (11):
PDE4C, PDE3A, PDE5A, PDE4A, PDE4B, IL1B, IL6, PDE4D, CYP1A2, CYP2D6, CYP3A4
